positive regulation of execution phase of apoptosis
Gallus gallus, Gene Ontology annotations

Any process that activates or increases the frequency, rate or extent of execution phase of apoptosis.

Identifier: GO:1900119
Synonyms: up regulation of execution phase of apoptosis; up-regulation of execution phase of apoptosis; upregulation of execution phase of apoptosis
Parent terms: is a positive regulation of apoptotic process; is a regulation of execution phase of apoptosis
Regulates: positively regulates execution phase of apoptosis
Aspect: biological process
Evidence codes: IEA electronic annotation

Genes annotated directly: involved in, IEA (11):
A0A8V0ZGA5 CASP10 CASP8 DLC1 FADD FAP HSPD1 HTRA2 SIRT2 TP53BP2 ZC3H12A
